choline-phosphate cytidylyltransferase activity
Canis lupus familiaris, Gene Ontology annotations

Catalysis of the reaction: CTP + choline phosphate = diphosphate + CDP-choline.

Identifier: GO:0004105
Synonyms: CTP:choline-phosphate cytidylyltransferase activity
Parent terms: is a cytidylyltransferase activity
Aspect: molecular function
Evidence codes: IEA electronic annotation

Genes annotated directly (2):
- PCYT1A (phosphate cytidylyltransferase 1A, choline): enables, IEA
- PCYT1B (phosphate cytidylyltransferase 1B, choline): enables, IEA
